PMC2390552__F6
Homo sapiens, Harmonizome dataset PFOCR Pathway Figure Associations 2024

Analysis of Nodal signaling processes in ERK1MO and ERK2MO gene expression profiles (Pathway Figure Optical Character Recognition, )

Study: PMC2390552
Link: https://pfocr.wikipathways.org/figures/PMC2390552__F6.html
Set type: pathway
Association: protein-pathway associations extracted from figures in published literature
Measurement: association by literature curation

Genes (13):
- ACVR2B (activin A receptor type 2B)
- BAMBI (BMP and activin membrane bound inhibitor)
- EGF (epidermal growth factor)
- FOXG1 (forkhead box G1)
- FOXH1 (forkhead box H1)
- JUN (Jun proto-oncogene, AP-1 transcription factor subunit)
- NFKB1 (nuclear factor kappa B subunit 1)
- NODAL (nodal growth differentiation factor)
- SMAD1 (SMAD family member 1)
- SMAD2 (SMAD family member 2)
- SMAD4 (SMAD family member 4)
- SOX17 (SRY-box transcription factor 17)
- UBE2D1 (ubiquitin conjugating enzyme E2 D1)
